# impaired leukocyte tethering or rolling

Organism: Mus musculus
Source: Mouse Genome Informatics, Mammalian Phenotype annotations of single-gene genotypes

reduced ability or inability  in the transient adhesive interactions between leukocytes and endothelial cells lining blood vessels mediated primarily by selectins and which are typically the first step in cellular extravasation

Genes whose perturbation gives this phenotype (20):
- Aoc3 (amine oxidase, copper containing 3): Aoc3<tm1Salm>/Aoc3<tm1Salm> PMID:15664163
- B4gat1 (beta-1,4-glucuronyltransferase 1): B4gat1<tm1Mifu>/B4gat1<tm1Mifu> PMID:17334369
- Bmal1 (basic helix-loop-helix ARNT like 1): Bmal1<tm1Bra>/Bmal1<tm1Bra> PMID:21799179
- Ccr2 (C-C motif chemokine receptor 2): Ccr2<tm1Ifc>/Ccr2<tm1Ifc> PMID:19357362
- Cd44 (CD44 antigen): Cd44<tm2Kmz>/Cd44<tm2Kmz> PMID:16098130
- Cd82 (CD82 antigen): Cd82<tm1Kjbr>/Cd82<tm1Kjbr> PMID:35754722
- Chst4 (carbohydrate sulfotransferase 4): Chst4<tm1Mifu>/Chst4<tm1Mifu> PMID:14593101
- F2rl1 (F2R like trypsin receptor 1): F2rl1<tm1Cgh>/F2rl1<tm1Cgh> PMID:11086091
- F3 (coagulation factor III, tissue factor): F3<tm1.1Dwr>/F3<tm1.1Dwr> PMID:15215187
- Fas (Fas cell surface death receptor): Fas<lpr>/Fas<lpr> PMID:11971023
- Fut4 (fucosyltransferase 4): Fut4<tm1Jbl>/Fut4<tm1Jbl> PMID:11485743
- Galnt1 (polypeptide N-acetylgalactosaminyltransferase 1): Galnt1<tm1.1Jxm>/Galnt1<tm1.1Jxm> PMID:17923703
- Gcnt1 (glucosaminyl (N-acetyl) transferase 1, core 2): Gcnt1<tm1Jxm>/Gcnt1<tm1Jxm> PMID:14593101
- Itgam (integrin alpha M): Itgam<tm1Myd>/Itgam<tm1Myd> PMID:23550035
- Itgb7 (integrin beta 7): Itgb7<tm1Cgn>/Itgb7<tm1Cgn> PMID:8684468
- Sell (selectin, lymphocyte): Sell<tm1Tft>/Sell<tm1Tft> PMID:7534203; Sell<tm1Pest>/Sell<tm1Pest> PMID:9432977; Sell<tm1Pest>/Sell<tm1Pest> PMID:8976188; 5 more
- Selp (selectin, platelet): Selp<tm1Hyn>/Selp<tm1Hyn> PMID:7688665; Selp<tm1Hyn>/Selp<tm1Hyn> PMID:7579454; Selp<tm2Hyn>/Selp<tm2Hyn> PMID:9817767; 2 more
- Selplg (selectin, platelet (p-selectin) ligand): Selplg<tm1Fur>/Selplg<tm1Fur> PMID:10601352; Selplg<tm1Rpmc>/Selplg<tm1Rpmc> PMID:11927621; Selplg<tm2Rpmc>/Selplg<tm2Rpmc> PMID:18550846
- Slc35c1 (solute carrier family 35, member C1): Slc35c1<tm1Cknr>/Slc35c1<tm1Cknr> PMID:17276979
- St3gal6 (ST3 beta-galactoside alpha-2,3-sialyltransferase 6): St3gal6<tm1.1Jxm>/St3gal6<tm1.1Jxm> PMID:22700726

Identifier: MP:0020332
Synonyms: impaired leucocyte tethering or rolling
Parent terms: is a abnormal leukocyte tethering or rolling; is a decreased cell adhesion; is a impaired leukocyte migration
